Gene set: GOBP_SUBTELOMERIC_HETEROCHROMATIN_FORMATION
Species: Mus musculus
Database: MSigDB 2026.2.Mm, GO biological process
Description: subtelomeric heterochromatin formation
Exact source: GO:0031509

Members (9):
- Ezh2 (enhancer of zeste 2 polycomb repressive complex 2 subunit)
- Sirt1 (sirtuin 1)
- Hat1 (histone aminotransferase 1)
- Sirt6 (sirtuin 6)
- Dot1l (DOT1 like histone lysine methyltransferase)
- Ezh1 (enhancer of zeste 1 polycomb repressive complex 2 subunit)
- Rif1 (replication timing regulatory factor 1)
- Atrx (ATRX, chromatin remodeler)
- Daxx (Fas death domain-associated protein)
